# Adams-Oliver syndrome

Organism: Xenopus laevis
Source: Alliance of Genome Resources disease annotations
Evidence codes: IEA electronic annotation

A syndrome characterized by defects of the scalp (aplasia cutis congenita), abnormalities of the fingers, toes, arms and legs.

Associated genes (8):
- eogt.L (EGF domain-specific O-linked N-acetylglucosamine (GlcNAc) transferase L homeolog): implicated via orthology, IEA based on EOGT (Hsa)
- arhgap31.S (Rho GTPase activating protein 31 S homeolog): implicated via orthology, IEA based on ARHGAP31 (Hsa)
- dock6.L (dedicator of cytokinesis 6 L homeolog): implicated via orthology, IEA based on DOCK6 (Hsa)
- dll4.S (delta-like 4 S homeolog): implicated via orthology, IEA based on DLL4 (Hsa)
- notch1.L (notch 1 receptor L homeolog): implicated via orthology, IEA based on NOTCH1 (Hsa)
- notch1.S (notch 1 receptor S homeolog): implicated via orthology, IEA based on NOTCH1 (Hsa)
- dll4.L (delta-like 4 L homeolog): implicated via orthology, IEA based on DLL4 (Hsa)
- arhgap31.L (Rho GTPase activating protein 31 L homeolog): implicated via orthology, IEA based on ARHGAP31 (Hsa)

Further genes annotated to more specific terms (2):
- rbpj.L (recombination signal binding protein for immunoglobulin kappa J region L homeolog)
- rbpj.S (recombination signal binding protein for immunoglobulin kappa J region S homeolog)

Identifier: DOID:0060227
Synonyms: absence defect of limbs, scalp, and skull; AOS; aplasia cutis congenita, congenital heart defect, and frontonasal cysts; aplasia cutis congenita with terminal transverse limb defects; aplasia cutis of the scalp; congenital defect of skull and scalp
Parent terms: is a ectodermal dysplasia; is a syndrome; is a scalp dermatosis; is a Congenital Limb Deformities
Child terms with annotated genes: Adams-Oliver syndrome 3 (2)
